# SAGA complex

Organism: Saccharomyces cerevisiae S288C
Source: Gene Ontology annotations
Aspect: cellular component
Evidence codes: IBA biological aspect of ancestor; IDA direct assay; IEA electronic annotation; IPI physical interaction

A SAGA-type histone acetyltransferase complex that deubiquitinates H2A and/or H2B. This complex is organized into several functional submodules: a structural core including the activator binding module and consisting of ADA1 or a homolog, members of the SPT and TAF protein families as well as promotor recruitment factor TRRAP/TRA1, a histone acetyltransferase (HAT) module consisting of GCN5/KAT2A or PCAF/KAT2B, ADA2, ADA3/NGG1, and SGF29 or homologues thereof, a histone deubiquitinase (DUB) module consisting of ATXN7/SGF73, ATXN7L3/SGF11, ENY2/SUS1 and USP22/UBP8 or homologues thereof, and in some taxa a splicing module consisting of SF3B3 and SF3B5 or homologues thereof (not in fungi). In budding yeast also contains Spt8 which distinguishes it from SAGA-like (SLIK) complex (GO:0046695).

Genes annotated directly (20):
- SPT3 (transcriptional regulator SPT3): part of, IPI PMID:15506919; IDA PMID:9224714; IDA PMID:9674426; IBA; 1 more
- HFI1 (Hfi1p): part of, IPI PMID:15506919; IDA PMID:9674426; IBA; IEA
- SGF11 (SAGA histone acetyltransferase complex subunit SGF11): part of, IDA PMID:15282323; IPI PMID:15506919; IEA
- SPT20 (Spt20p): part of, IPI PMID:15506919; IDA PMID:9224714; IDA PMID:9674426; IEA; 1 more
- SGF73 (deubiquitination module subunit SGF73): part of, IDA PMID:12052880; IPI PMID:15506919; IPI with TAF12 PMID:15932941; IPI with ADA2 PMID:15932941; 3 more
- NGG1 (histone acetyltransferase NGG1): part of, IPI PMID:15506919; IDA PMID:9674426; IBA
- TAF6 (TATA-binding protein-associated factor TAF6): part of, IPI PMID:15506919; IDA PMID:9674426; IEA
- SGF29 (Sgf29p): part of, IDA PMID:12052880; IPI PMID:15506919; IEA; IBA
- TAF5 (chromatin modification protein): part of, IPI PMID:15506919; IDA PMID:9674426; IBA
- TAF10 (Taf10p): part of, IPI PMID:15506919; IDA PMID:9674426; IBA
- SUS1 (Sus1p): is active in, IDA PMID:14718168 | part of, IDA PMID:14718168; IPI PMID:15506919; IEA; IBA
- SPT8 (SAGA complex subunit SPT8): part of, IPI PMID:15506919; IDA PMID:9674426; IEA
- CHD1 (chromatin-remodeling ATPase CHD1): part of, IPI PMID:15506919; IDA PMID:15647753
- ADA2 (chromatin-binding transcription regulator ADA2): part of, IPI PMID:15506919; IDA PMID:9224714; IDA PMID:9674426
- UBP8 (ubiquitin-specific protease UBP8): part of, IDA PMID:12052880; IDA PMID:14563679; IPI PMID:15506919
- TRA1 (histone acetyltransferase TRA1): part of, IPI PMID:15506919; IDA PMID:9885573; IBA
- SPT7 (SAGA histone acetyltransferase complex subunit SPT7): part of, IPI PMID:15506919; IDA PMID:9224714; IDA PMID:9674426; IEA; 1 more
- TAF12 (Taf12p): part of, IPI PMID:15506919; IDA PMID:9674426; IEA
- GCN5 (histone acetyltransferase GCN5): part of, IPI PMID:15506919; IDA PMID:9224714; IDA PMID:9674426
- TAF9 (chromatin modification protein): part of, IPI PMID:15506919; IDA PMID:9674426; IBA

Identifier: GO:0000124
Synonyms: Spt-Ada-Gcn5-acetyltransferase complex
Parent terms: is a SAGA-type complex; is a peptidase complex
